# fat cell proliferation

Organism: Rattus norvegicus
Source: Gene Ontology annotations
Aspect: biological process
Evidence codes: ISO sequence orthology

The multiplication or reproduction of fat cells by cell division, resulting in the expansion of their population. A fat cell is an animal connective tissue cell specialized for the synthesis and storage of fat.

Genes annotated directly (3):
- Col6a1 (collagen type VI alpha 1 chain): acts upstream of or within, ISO
- Enpp1 (ectonucleotide pyrophosphatase/phosphodiesterase 1): involved in, ISO
- Lipa (lipase A, lysosomal acid type): acts upstream of or within, ISO

Further genes annotated to more specific terms (2):
Dio3 Sqstm1

Identifier: GO:0070341
Synonyms: adipocyte proliferation; adipose cell proliferation
Parent terms: is a cell population proliferation
Child terms with annotated genes: brown fat cell proliferation (2)
